Organism: Homo sapiens
Source: Enrichr library Rummagene kinases
Set type: gene sets mined from supplementary tables of open-access papers
Resource: https://rummagene.com/

Genes (57):
ABCA1 ADGRA2 ALAD AMMECR1 ANP32B AP1S2 ARMCX2 ARX AUH BAG4 CALU CARD19 CCAR2 CLCN5 CNOT7 COL15A1 DDX3X DENND3 EN2 ERMP1 FAM199X FBXO16 FBXW2 FMR1 GBA2
KIF13B KLHDC10 LURAP1L NDRG1 NRF1 PDE7A PHF20L1 PHF8 PLAG1 PSD3 PTBP3 REEP4 RNF128 RNF19A RNF38 RP2 SCRIB SHB SLC1A1 SLC20A2 SLC27A4 SLC39A14 STK3 SYAP1 TGFBR1
TNC TRAM1 UBE3C UBR5 VPS13B ZNF367 ZNF395

Set: PMC9013323-13577 2022 685 MOESM7 ESM.docx-8-MET MET
Study: PMC9013323
